Memory CD8 + T cell, Undefined, Melanoma
Homo sapiens, CellMarker 2.0

Cell Ontology: CL:0000787
Papers: PD-1 blockade therapy promotes infiltration of tumor-attacking exhausted T cell clonotypes. Cell reports 2022 (PMID 35108529)
Tissue: Undefined
Condition: Melanoma

Marker genes (1):
- EOMES (eomesodermin): experiment (PMID 35108529)
